# histone phosphorylation (GO:0016572)

Organism: Danio rerio
Source: FishEnrichr library GO Biological Process GeneRIF
Set type: genes linked to the term through PubMed papers that mention both

Genes (9):
cdk10, dclk2a, ghra, ghrb, hdac1, jdp2b, mapk1, mapk3, raf1a
